Gene set: Molar Incisor Hypomineralization
Species: Homo sapiens
Database: Harmonizome dataset DisGeNET Gene-Disease Associations
Link: https://www.disgenet.org/browser/0/1/0/C2350038
Set type: disease
Association: gene-disease associations curated from genetic association studies
Measurement: genetic association by data aggregation from genome-wide association and other genetic association studies

Genes (7):
- BMP2 (bone morphogenetic protein 2)
- ENAM (enamelin)
- IL4 (interleukin 4)
- SCUBE1 (signal peptide, CUB domain and EGF like domain containing 1)
- TFIP11 (tuftelin interacting protein 11)
- TGFBR1 (transforming growth factor beta receptor 1)
- TUFT1 (tuftelin 1)
